Organism: Homo sapiens
Source: Harmonizome dataset Allen Brain Atlas Adult Human Brain Tissue Gene Expression Profiles
Set type: tissue
Association: gene-tissue associations by differential expression of gene across tissues
Measurement: gene expression by microarray

High expression (1639):
OR2M5, OR1N2, CYP21A2, OSTN, GNA15, MAGEE1, WDR5, LARP1B, NKRF, MAPK8, ZNF41, TNPO2, GPR45, OTOGL, IP6K1, HAPSTR1, RNF38, CORO6, STX1B, IPO7, ZBTB4, PYDC2, ZC3H8, SPIRE1, TEKTIP1,
BMS1P12, FERRY3, ZNF542P, DYRK1A, TMOD2, VWC2L, PPM1L, ZKSCAN3, OR2L13, TAF4B, LOC100130811, TSPYL3, GRHL1, NNT, PCDHB10, GOPC, AKAP10, DUXAP10, BRI3BP, VPS36, PP12613, APOC4, CT47B1, ZNF527, MTRFR,
ARMCX4, HDIP1, CYTH3, NAA50, CNST, LRRC2, ADRA2B, ORC5, KCNA2, ATF2, OR2M1P, REXO4, TMEM170B, DUX4L15, AKR1E2, CACNA1D, MAPK9, FAM168A, MAPK8IP3, MASTL, HS6ST1, NAA30, SLC25A52, GPRASP3, STARD13,
SDHAF4, ATG16L1, SNHG28, FAM20B, RANBP9, MMP16, PNMA1, EML6, NRCAM, TCERG1L, FEM1B, BTBD1, TRPV3, ZNF425, LOC646548, INHBA, PNMA2, A4GALT, MYRIP, OR51G2, TXNDC16, RPE, FASTKD5, KIAA0513, PIK3R1,
SOST, RGR, YAF2, SATL1, TMLHE, VCPIP1, SELE, BCAP29, CEP43, KDM2A, KCNG2, ADNP2, ISLR2, MNT, MANSC1, OR2L8, TMEM200C, SYT7, LINC00471, SLC12A1, GLYR1, DAXX, PHLPP2, ARRB1, WDR47,
ZNF711, LSM14B, MARCHF6, KIF11, ZNF736, SPC24, TTLL11, PCDHB9, DCAF4L2, MSL1, ZBTB21, ZNF391, KLHL11, ZFYVE9, NDUFA5, LOC440792, PRDM16, ZNF780A, POMK, P2RX5, RBM33, ZNF81, SUPT3H, RUBCN, NAP1L2,
M1AP, SULT4A1, FMN1, CCDC62, NRXN1, LMTK2, GOT1L1, ANAPC1, TPRXL, GPR84, RBBP5, IL1RAPL2, UPF2, LOC100129321, PRCC, CRPPA, MTNAP1, NPBWR2, TNNI2, ZNF37BP, U2AF2, PTPN14, ZNF182, KIAA0753, SPINK2,
GLMN, DUSP7, RGP1, WIZ, DNAJC11, LCOR, NAPB, PTCHD4, HDGFL3, R3HDM2, TPK1, HNRNPH2, ATRN, SLC13A5, LSP1, TUT7, TNFSF13B, FAM110C, UBE2W, ZNF585B, ZNF780B, HIVEP3, TMEM242, HRK, TAF8,
N4BP2L1, LINC01521, KRT17P5, ATP9A, ANGPTL8, SMIM12, SATB1, UCHL5, PCDHB11, POU5F2, TAF13, CCSAP, BASP1, MOCS3, BRAF, TBC1D7, GNAQ, LIN54, PJA2, STXBP1, MRPL44, CCDC158, ADTRP, H2AB1, BCL2L2,
METTL21C, GRIK3, CS, ZCWPW2, PIK3CA, SPMIP2, TIMM29, VTI1A, LOC100287497, MIR9-3HG, SPATS1, XPO7, CDKL2, BTBD9, LDB1, RNF11, PANX1, CHIT1, GATC, ZNF808, HACE1, ZNF639, TRIM37, CCDC196, LOC645166,
TRMT10C, KIF4A, LSM11, PCDHB16, SV2B, PHLDB2, ZNF106, MACIR, ZNF654, LOC730101, DDI2, MTDH, SIK2, MTFMT, PRRT3, MAN1A2, TMED6, AKAP7, EMILIN3, SNAP91, CSRNP3, TNNT2, RNF6, CAMSAP2, OVGP1,
PKP3, HECTD2, XKR9, C6orf120, MFN2, SLC60A2, ZFP3, FBRSL1, ABLIM2, MRPS30, MCMDC2, NGRN, USP17L8, ARHGAP11A, POLR3A, HECW2, MAD2L1, RIOX1, AVL9, TRIM15, MYBPC1, SARS2, FYB2, ANO8, RGPD4,
TCEAL5, E2F3, EHD2, RHOT1, CCDC73, WDR55, GLT1D1, LMBRD2, API5, GCGR, GAS2L2, KBTBD8, ATP6V0A1, DPP4, RSPH3, WNT8A, CYS1, OR2A5, STK40, PPM1F, FIP1L1, CDC42EP5, USP12, NUS1, SAFB,
DNAJC28, ATXN1, ENPP5, SNX12, MAGEA2, CLPX, IPO5, ANKRD17, FBXO11, SERPINI1, BICC1, VSTM2A, TRAM2, LRRK2, SCN8A, YY1AP1, AKAP11, FREM2, SORCS1, NADK2, ZNF717, LOC100128979, EIF4G3, CROT, SLC38A6,
TAT, CABLES1, SLC35G1, LINC00689, CEP19, FOCAD, PIK3AP1, TPPP, LRRC4B, NANOS3, TBR1, OVOL3, CD99P1, EXD2, PDP2, RAD18, NLGN4X, TUBA4B, TRAF6, GALNT8, WASL, TSLIG2, TBC1D30, DMXL2, PCDH7,
TCEAL8, KDM1A, CRTC1, STXBP5, TRNT1, ZBTB7C, PCDHB4, TTTY4B, SEPTIN11, SGTB, RREB1, TCF20, SLC30A5, WNT3A, PBX2, SYNPO2, ACIN1, ZNF483, FOXB2, RALBP1, ZNF2, UPP2, DENR, BBS12, BMS1,
PNMA8A, NT5C1A, PRY2, LINC01347, DCD, NF1, FAM185A, TOP1, PIK3CB, NOVA2, APP, ODAM, MAZ, ANKRD30B, ADAMTS10, RASA1, ERBB4, PITPNM3, UNC5D, MUC20, OPCML, PCDHGA9, CSTF2T, NCS1, CEP57L1,
ACACA, KCNB2, ARHGAP26, CYP2F1, MGAT3, DNAAF11, SYT13, TMIE, DLG4, BMAL2, MAST4, BLTP3A, NUMB, SDK1, DIRAS2, MECP2, GCNA, ATP8B1, RABIF, PMS2P5, ZNF221, RCSD1, UBP1, VIRMA, FSTL4,
EFL1, SCAMP5, LRRC43, NKD2, RPP30, ZC3H14, ANAPC1P1, MED9, ART5, C16orf46, ZNF252P, CNTN5, KTN1-AS1, IREB2, GRIPAP1, GNB1, WDR26, CCN4, SORCS2, NDUFAF7, GRIN3A, LARS1, AP2B1, INPP4A, IRS2,
TTL, FAM25C, LINC00663, VCX3A, CDC6, LOC728637, ARHGAP44, LARS2, FGFR1OP2, CDK5R1, OR2AK2, ARG1, LINC00923, CHPT1, CLOCK, SKIL, AGK, LRFN5, PTGS2, CCDC157, TECTA, CYB5D1, RC3H2, TSC22D1, MARCHF4,
SERAC1, OVOL2, NOL10, GBP6, WDR24, RNF121, GMEB2, ALDH8A1, KLF12, FOXD4L3, NTRK2, SLC12A5, PCDHB17P, UBAP2L, USP9Y, ZC3H7B, IL26, ACBD7, WNT7A, PHF14, PDE4D, ARHGAP20, STEAP2, RTKN2, HS2ST1,
THEMIS, PATE2, EEIG2, NUAK1, MED21, ACTR3BP2, EXOSC3, RNF168, ITSN1, NSF, APC, CBLN4, RBM48, NEURL3, LRRN2, MCF2L-AS1, PRR14L, NR2C2, VPS39, VPS50, MGAT5B, NACC1, NRN1, CCNT1, ZFP69B,
CNOT9, METTL2A, ZNF835, SLC25A16, LOC441455, SUGP2, RTL1, TMEM68, FLJ20712, TMEM169, OLFM3, ADD2, MIR663AHG, HCG18, PINX1, PHTF2, FRMPD4, OTUD7A, YLPM1, CEACAM4, GPR35, MIPOL1, CD47, PCDHB5, CYRIB,
CETN4P, PLXNA1, OSR1, DENND1A, TTLL10, C7orf57, PSCA, TFRC, KRT222, TIRAP, VPS13A, NIPAL2, DMD, MRPS10, SLC3A1, LOC729887, VRTN, ABCC1, SGPP1, FBXO41, GPR20, SLC39A10, PFN3, PCDHB12, CFHR4,
LOC400553, YTHDF3, SYT16, TRABD2A, MYO5A, RPRD1A, ZNF570, EXOC6, TPPP2, LOC100049716, C5orf34, MTHFD1, PHYH, FLJ45513, DMAC1, FAM193B, CDRT4, SYN2, ZSCAN20, TMPO, TICAM1, LINC00552, PAPLN, UBQLN1, PMS2P1,
GPD1L, AUNIP, TNR, ADRA1A, CHM, TMEM184B, SLC7A2, C4orf50, GDAP1, CEBPA-DT, TRMT2B, RNF19A, LANCL2, AFG3L2, LIMK1, YOD1, ELAVL4, ZNF257, PAQR3, ILDR2, THRB, PPP4R2, LOC401127, NAPA, ANKRD13C,
PPFIA2, TMEM8B, HRH2, RARB, CBL, ZNF510, MAL2, ZNF768, HMGA1, MRPL42P5, CGB1, RPS6KA3, ARSB, MARK1, CHST7, FKBP11, LOC652276, GJB5, TM6SF1, DNAJC14, ATF7IP2, H4C9, LOC100131826, TMEM160, STIMATE,
STAU2, PRDM8, CYP2C8, CRIPT, NPM2, PDK3, GABRG2, MTCL3, CCL1, LTN1, CCDC14, ACSS3, NAA15, SPATA31C1, ADGRL2, ATXN7L1, MRPS17, COBL, TCEAL2, RAP2A, VHL, ZBTB11, FAM117B, XAB2, MCF2L2,
PIP4K2B, ADRA1B, EVC, CYRIA, ESS2, DNAI2, CIBAR1, RIPK1, ALDH1A2, NCEH1, RIF1, CSNK2A1, SLC25A30, LINC00937, PDIK1L, CAB39, PRR12, FAM30A, SLC8A3, QTMAN, BAALC, TNFRSF11A, ASTN1, CNTN1, AHDC1,
UBXN10, JAKMIP3, FKBP10, MT3, BBS7, LRRC8C, ZNF214, EFHB, CCER2, CDC42BPB, FAM13B, TSPYL4, CDC27, CYB5R5, ARPC5L, CD99L2, TMEM150C, CNTNAP3P2, GPATCH2L, SYT1, APOA5, CARM1, GLYATL2, JAZF1, PIP5K1A,
GVINP1, TNFRSF4, PTPRK, PXYLP1, HYCC2, MXD1, NAT16, OR2M4, RMDN2, SYN1, ZNF829, KPRP, ZFAND1, ATE1, GRIN1, NUDT15, VSTM5, GRM8, CRLS1, PPP2R2C, CACNG7, TEX46, RIMS2, PUS7, LRP11,
CLDN10, CASP14, CACNB1, GMCL2, MKX, AMIGO1, HECW1, KIAA1549, GLRB, ZNF555, ZNF731P, GATA4, ZRANB3, NLGN2, LOC283683, KIAA1671, CREBRF, SPTBN1, IL27RA, ALKBH8, ZNF740, HGF, DMRT3, SLC25A12, GPR63,
DRP2, PLIN5, VDR, MKI67, AKT3, SLC22A10, BTBD8, PPP2R5C, LRRC42, DOK2, TMEM244, METAP1, LOC100131532, ZNF71, ARL15, HUNK, CELF4, PCDHB13, PFDN6, YWHAH, FAM182A, LOC399815, FAM95B1, RPTOR, MTA3,
EVL, LINC00839, PTPN4, RAPGEFL1, CCAR2, NXPH2, HHAT, LZTFL1, ZBTB24, TMEM232, FER, RIDA, SENP8, ERC2-IT1, SHOC2, BSN, MAP2K4, GPRASP2, RAD54B, BTNL8, FOXK2, MRPL3, SMG1P5, VPS26C, PNRC2,
RASA2, TBC1D24, SLC45A4, CCDC9, SH2D1B, NPTN, NOX4, LOC389831, SLU7, PYGO2, KIF27, KRAS, ZCCHC2, ERCC6, RMI2, RALB, CDH20, DLGAP2, KRR1, NTN5, DYNC2H1, TMEM63B, PPP3CB, FBXO45, COA7,
WDR17, PPP2R5E, HEATR1, FAM25A, NT5E, CYSLTR2, KCNT1, OSBPL10, TIMM8A, ZNF467, MTX3, PAPSS2, TIPRL, NDUFS4, PDE7B, POM121L8P, PCDH1, ZNF7, DCAF12, PPP1R9B, EIF4E3, WNK2, SLITRK2, MTMR9, ODF2L,
CHD3, RAB3GAP1, GAL3ST2, ERO1A, HGSNAT, PTPRJ, FAM171A2, FFAR2, HIVEP1, CHST10, FAM161B, PGAP4, RNF207, ENTPD4, ZNF233, TPTE, H2BC4, DPM1, PHF7, CYP2E1, SYN3, DLGAP1, MYH10, ASAH2, PHF24,
CALML3, CNTFR, HAUS2, ARNT2, LINC03124, SANBR, ABCB8, TOMM20, SFXN5, ZFAND5, LRFN2, DYNC2LI1, OTC, KCNIP4, SUSD5, PACRGL, CCL28, ZFAT, LIN28B, ACSL6, ATP6V1C1, ANKRD27, TLN2, RPEL1, CCDC30,
PTGR3, MARK2, FZD3, PROKR2, TADA1, PDZD4, MOV10L1, RIPOR1, SLC39A14, ZNF628, PLXNA4, PAIP1, TCF7L1, ALDH1L2, HTR3B, FTCD, LOC100294033, CLASP2, FAM78B, LINC00470, PSG3, JCAD, TOGARAM1, TOP1P1, OR1L4,
BTRC, SMARCA4, OTX1, STX19, GPA33, RASD1, TNNT3, CNTNAP1, ZNF778, IL1RAP, DPY19L1, ZNF777, UBQLNL, KMT2A, PUM3, ZNF771, TBC1D32, OR9Q1, RASAL2, SPATA22, BHLHA15, H4C6, EFCAB6, SCML4, ANO5,
KCNH7, STAT4, HS6ST3, NUP93, B3GNT4, HSF2BP, FOXP4, PDP1, TEX47, GABRG3, LCP2, HFE, KCNS2, IKZF4, ALG13, PCDHB7, CEP63, RAB39B, RAB3D, PCDHB2, CYP4Z2P, EID3, MIR1915HG, CYB5B, ARL5B,
NCKIPSD, SLC15A2, MED15, RASA3, ZNF284, PRKAR1B, OR2L3, CITED2, C22orf31, PKNOX2, GRM7, HECA, HCN1, MSL3B, NDFIP1, ARL2BP, EFNA5, SLC17A3, GMFB, CBX6, NFXL1, ASAP1, SAP130, NYAP1, BTC,
HDAC5, C8orf48, ST3GAL3, EAF2, OR14A16, MYO9A, LOC729603, TRERF1, SSH2, ZNF558, ARL6, ZNF770, LMOD3, AIRIM, WDHD1, ATL1, STAC2, MAGEC2, COL5A3, FAS, MRAS, ERO1B, CT45A6, PIK3C3, C12orf42,
CCL4, KNDC1, RANBP6, SELENOI, WNT16, HNRNPUL2, RPA4, KYAT3, AAK1, USP46, ATXN3L, ZBTB45, RYR2, ALOX12P2, PLPBP, NRSN1, UBE2D1, SHANK1, RND1, ATP6AP2, TMEM135, AP4S1, FAHD1, PFN2, IPO11,
PHAX, SPATA33, PCDHB14, ZNF843, HDAC9, ATP5MK, CPLANE1, UBXN11, FAM162B, B3GALT1, ATP13A4, SLC9A6, ATP2B2, NDUFA1, RNF19B, MAP3K13, MAPRE3, RNF180, TTC14, GUF1, DNAJC5, LRRTM3, SH3BP5L, SLC22A7, DIRAS1,
DGKI, CELF2, PRKCA, MOB4, LOC401805, C1RL, GCC2, RLIG1, TRIO, ZNF883, C16orf54, OLFM4, STRBP, CTNND1, GTF2IP1, VGLL4, KSR2, SYNGAP1, FBXL8, ELFN1, METTL15, ALOX15, SNTG1, GRIP1, MEST,
ERLIN1, HMCN2, DNAJC6, BASP1-AS1, NOLC1, RFX3, FBXL17, SH2D4A, ZMYND11, SREK1, MAP2, MIX23, CD200R1, HGFAC, KLF8, CACNA1I, FLJ22184, SMN2, RASGRF1, PTPRS, AGPAT3, ATP2A2, TNFRSF11B, ACVR2A, CDKL1,
ZNF286A, ARSK, SPRED1, ZNF280A, ZNF511, BMPER, MRGBP, XYLT1, CTAGE15, FBXO21, CHIC1, KRTAP1-4, ARGLU1, LTK, GUCY1A2, CSNK1D, MTMR12, CCDC34, TLCD4, ZMYM4, EXOSC6, FBXO34, RAI1, BRWD1, PIAS2,
SULT1C2, PANK3, KLC4, THY1, MMP17, POLR3B, SHANK2, HSPA1L, FGD3, CTU1, ICA1, ETFA, KDM4A, DCPH1, ZNF774, TAB3, ARHGEF3, GABRB2, RAB11FIP2, ARMCX1, PLEKHA6, GNPDA1, PRKACB, TSPYL1, PRTN3,
RNPS1P1, TMPRSS3, GCNT4, KHDRBS2, PIGX, ZNF598, ATAT1, NHLRC1, RUSC1, PIK3R2, GFOD1, YPEL2, TDRP, USB1, HTR1F, PDGFRB, SSBP3, IGFL4, COL23A1, LIPJ, DTL, TMEM132C, SMS, TAOK1, MCHR2,
FSD1L, JOSD1, TACC2, ZNF786, COG6, ZNF408, PPP2R5D, NDUFV3, GJD4, MERTK, OCLM, FGFBP1, FSIP1, ZNF605, DDX4, GMCL1, C11orf86, TMEM181, RPH3A, NRBF2, YWHAG, PCARE, DEMA1, LINC00622, ADCY1,
SLITRK5, LRFN1, GRIN2B, LOC440180, CEBPG, UCN, PPP6R1, SV2A, USF1, TSNAX, TTLL12, OR52E8, KRTAP4-8, METTL21A, TMEM127, UQCC4, KCNB1, ARFGEF1, PRELID3A, STAT6, STK38L, CIT, THNSL1, GRIN2A, MPPED2,
MOCS2, IFT20, FREM3, ZNF513, CEP152, RHOBTB3, LOC200726, LASP1, TIPE3, TBC1D23, LOC441601, LRRTM2, TENM4, NF2, LRP8, RPL38, L1CAM, PDS5B, CADPS, PPP1R26, REP15, DAPK1, AGAP2, TRAPPC6B, RBFOX1,
ZNF343, POU3F1, B4GALNT3, PRPF18, NIN, SDC1, ARPC2, PCDHGC5, MRS2, IGF2BP3, PTPRE, NPAS2, FBXO3, TADA2A, STAT5B, TMEM131L, LINC02907, COPS7B, CNTN3, SLC6A1, MAPK1, MRE11, ZDHHC5, SEH1L, OCLN,
TLK1, SLC25A46, STAMBPL1, EFNB2, EXO1, ITSN2, MINDY4, MAN1A1, ZBTB7A, TSLIG3B, LINC01249, NEK11, JRKL, GSPT1, SLC4A10, BCL2L13, FOXO3, ZER1, CDC42EP3, TIMCCP1, SCO1, CBFA2T2, DNM1L, MAPK4, ZNF37A,
RASGRF2, DRC2, CYP1B1-AS1, SPTSSB, H4C11, RALYL, TRIM45, NDUFB5, OLA1, EMX2, DSCR4, C6orf132, DYRK2, PDXDC1, BRAP, ANKRD62, LOC646517, RAP2B, CHRNA9, ADPRHL1, LGALS13, ELAVL2, NLGN4Y, LEPROTL1, ZNF382,
KALRN, HIC2, VCX2, RNF145, EXOC3, NAP1L6P, TACC3, TMEM183A, WDR4, UBE2Q2P1, ADAM20, MFN1, CHMP4B, KCNH5, RAB27B, ETV4, EMX2OS, CNTN4, ASH1L, IDS, ARID1A, TSLIG3A, MRPL41, EGR2, CUZD1,
LRRC3, NUCLEOLIN, ATP6AP1L, TRAF5, LGALS8, ZNRF1, NICN1, ZNF641, OXCT1, HERC4, ATR, NALF1, H4C12, LINC02694, RAPGEF2, LIPH, ZNF419, TAF1L, AGBL4, COLEC10, SNX13, UBE2H, RIMS4, KCNH1, DYNLL2,
FAXC, AP3M2, SMCO2, MYO5B, IL36R, ST14, RMND1, SDCCAG8, IMPA1, ZFP82, KBTBD11, LOC646903, MAP4K3, FAT3, SPATS2, JPH3, TNNC1, LOC256374, RASSF5, SH3RF2, MAP3K8, ST6GAL2, ASB2, TMOD4, MBNL1,
CHML, NCOA2, CST3, SAMD12, POU3F3, MIER3, SLC22A6, ORMDL3, NR3C2, SLC10A1, STS, FAM9B, DCP2, TRIB2, NRSN2, ACVR1B, MGC2889, AURKC, CPLANE2, SCAI, HOMER2, MBD1, PABPN1, ARHGAP25, ADORA2B,
SLC35E2B, RFC5, GPR174, LCN15, LEMD3, GIP, CSNK1G2, MT1H, TIMM10B, FBXW11, MRPL33, UBXN2B, NEGR1, CPLX4, FAR2, PML, TSPAN13, MGAT2, LOC100130987, MNAT1, MED31, RAB2A, GYPE, ARID1B, FAM124B,
PGBD3, AP1M2, SEMA5B, DNAJC16, DNAJC5G, DDX49, RBM18, IGHG4, ZGRF1, PACS1, SPMIP6, OTUD5, GABRB3, HSPH1, WDR7, CLVS1, GADD45GIP1, MEF2A, MSL3, ZNF540, NCAPH, AMMECR1, RNPC3, SMU1, ANKRD26,
LUC7L, GTF2H3, FAM78A, HIGD2B, POFUT1, DHX57, KLHL14, C2CD3, GLRX2, SIRT5, XK, ST8SIA3, EAF1, SF3B4, ZNF507, SAMHD1, SAMD8, TESPA1, CENPF, RNF208, PPP1R12A, RNASEL, TSHZ2, ANK2, DENND3,
PCYOX1L, PABPC4, PRUNE1, BDP1, OR2T5, EIF1AX, HHIPL1, SNX10, PI4KAP2, GABRA4, INCENP, GFRA2, CDK9, LMLN, LINC01114, JAKMIP1, GOLGA6L1, ZNF658, BARX2, DCC, EIF4A2, PCSK1, FIG4, TOM1L1, RFPL3S,
MED12L, TPD52, CHUK, SERF1B, MAFG, STARD7, FBXL2, CAMK2N1, REXO1, TPX2, APBA1, ANKRD20A8P, LOC284837, TBC1D10A, ARMCX2, PEX5, ATAD2, WIPF3, APOOL, SCRN1, ZNF721, COL5A2, KCNK17, SLC1A3, REM2,
ZFR, SLC35E1, TAF11, SPACA5, YWHAE, LRP12, DUSP6, CPSF7, LRRC55, WDR70, SLCO2A1, FGD6, ADAMTS19, AMMECR1L

Gene list: paracentral lobule, posterior part, right, lateral bank of gyrus
